Organism: Sus scrofa
Source: Gene Ontology annotations
Aspect: molecular function
Evidence codes: IEA electronic annotation

Genes annotated directly (1):
- CYGB (cytoglobin): enables, IEA

GO term: nitric oxide dioxygenase activity, heme protein as donor
Catalysis of the reaction: Fe(II)-heme b-[protein] + nitric oxide + O2 = Fe(III)-heme b-[protein] + nitrate.
Identifier: GO:0141118
Parent terms: is a oxidoreductase activity, acting on a heme group of donors
